Organism: Macaca mulatta
Source: Gene Ontology annotations
Aspect: molecular function
Evidence codes: IBA biological aspect of ancestor; IEA electronic annotation

Genes annotated directly (1):
- CNRIP1: enables, IBA; IEA

GO term: type 1 cannabinoid receptor binding
Binding to a type 1 cannabinoid receptor.
Identifier: GO:0031718
Parent terms: is a cannabinoid receptor binding
